Organism: Rattus norvegicus
Source: Gene Ontology annotations
Aspect: biological process
Evidence codes: IEA electronic annotation; ISO sequence orthology; ISS sequence or structural similarity

Genes annotated directly (5):
- Tlr2 (toll-like receptor 2): acts upstream of or within, ISO
- Clec7a (C-type lectin domain containing 7A): acts upstream of or within, ISO | involved in, ISO
- Fcnb (ficolin B): involved in, IEA; ISO
- Fcna (ficolin A): involved in, ISS
- Ffar2 (free fatty acid receptor 2): involved in, ISS; IEA; ISO

Genes annotated directly: involved in, ISO (6):
- Cd14 (CD14 molecule)
- Lbp (lipopolysaccharide binding protein)
- Masp1 (MBL associated serine protease 1)
- Masp2 (MBL associated serine protease 2)
- Mbl2 (mannose binding lectin 2)
- Syk (spleen associated tyrosine kinase)

Further genes annotated to more specific terms (37):
Naglu, Ecsit, S100a14, Ticam1, Traf3, Map3k7, Tril, Tlr5, Tnip3, Tnip2, Ap3b1, Tbk1, Rab11fip2, Traf6, Irak2, Tmem126a, Irak1, Nfkbia, Tlr4, Oas1a, Ticam2, Rela, Lyn, Tirap, Chuk,
Irf3, Hmgb1, C1qtnf4, Myd88, Scimp, Prkce, Ripk2, Nmi, Letmd1, Ly96, Lrrfip2, Pik3ap1

GO term: cell surface pattern recognition receptor signaling pathway
The series of molecular signals initiated by a ligand binding to a cell surface pattern recognition receptor (PRR). PRRs bind pathogen-associated molecular pattern (PAMPs), structures conserved among microbial species.
Identifier: GO:0002752
Synonyms: cell surface PAMP receptor signaling pathway; cell surface pathogen receptor signaling pathway; cell surface pattern recognition receptor signalling pathway; cell surface PRR signaling pathway
Parent terms: is a innate immune response activating cell surface receptor signaling pathway; is a pattern recognition receptor signaling pathway
Child terms with annotated genes: cell surface toll-like receptor signaling pathway (39)
